microRNA set: positive regulation of protein transport
Species: Mus musculus
Database: miEAA, miRPathDB GO Biological process mature

microRNAs (6):
- mmu-miR-148a-3p
- mmu-miR-148b-3p
- mmu-miR-152-3p
- mmu-miR-1960
- mmu-miR-378a-3p
- mmu-miR-509-5p
